microRNA: rno-miR-208a-5p
Species: Rattus norvegicus
Database: miRDB v6.0
Method: targets predicted by MirTarget, scored from 50 to 100; a score above 80 is most likely real

Predicted targets, score 80 to 90 (69):
- Aff4 (ALF transcription elongation factor 4)
- Atf6 (activating transcription factor 6)
- Bicd2 (BICD cargo adaptor 2)
- Bpnt1 (3'(2'), 5'-bisphosphate nucleotidase 1)
- Btg3 (BTG anti-proliferation factor 3)
- C16h8orf48 (similar to human chromosome 8 open reading frame 48)
- C17h6orf52 (similar to human chromosome 6 open reading frame 52)
- Cd83 (CD83 molecule)
- Chtop (chromatin target of PRMT1)
- Clock (clock circadian regulator)
- Cltc (clathrin heavy chain)
- Cnmd (chondromodulin)
- Degs1 (delta(4)-desaturase, sphingolipid 1)
- Dio1 (iodothyronine deiodinase 1)
- Enoph1 (enolase-phosphatase 1)
- G6pc1 (glucose-6-phosphatase catalytic subunit 1)
- Galnt4 (polypeptide N-acetylgalactosaminyltransferase 4)
- Ggnbp1 (gametogenetin binding protein 1)
- Glud1 (glutamate dehydrogenase 1)
- Grem2 (gremlin 2, DAN family BMP antagonist)
- Gsn (gelsolin)
- Ipo9 (importin 9)
- Jakmip3 (janus kinase and microtubule interacting protein 3)
- Klhl23 (kelch-like family member 23)
- Lgr5 (leucine rich repeat containing G protein coupled receptor 5)
- Mtfmt (mitochondrial methionyl-tRNA formyltransferase)
- Mttp (microsomal triglyceride transfer protein)
- Mxi1 (MAX interactor 1, dimerization protein)
- Naa15 (N(alpha)-acetyltransferase 15, NatA auxiliary subunit)
- Naa50 (N(alpha)-acetyltransferase 50, NatE catalytic subunit)
- Nat8f1 (N-acetyltransferase 8 (GCN5-related) family member 1)
- Nudcd1 (NudC domain containing 1)
- Pafah1b1 (platelet-activating factor acetylhydrolase 1b, regulatory subunit 1)
- Paip2 (poly(A) binding protein interacting protein 2)
- Pcdh19 (protocadherin 19)
- Pla2g12a (phospholipase A2, group XIIA)
- Plac9 (placenta associated 9)
- Plpp3 (phospholipid phosphatase 3)
- Pnpt1 (polyribonucleotide nucleotidyltransferase 1)
- Ppm1l (protein phosphatase, Mg2+/Mn2+ dependent, 1L)
- Pqbp1 (polyglutamine binding protein 1)
- Prl2b1 (prolactin family 2, subfamily B, member 1)
- Ptgis (prostaglandin I2 synthase)
- Ptpn11 (protein tyrosine phosphatase, non-receptor type 11)
- Pts (6-pyruvoyl-tetrahydropterin synthase)
- Rela (RELA proto-oncogene, NF-kB subunit)
- Rhoq (ras homolog family member Q)
- Rnf11 (ring finger protein 11)
- Rnf111 (ring finger protein 111)
- Rock2 (Rho-associated coiled-coil containing protein kinase 2)
- Sec63 (SEC63 protein translocation regulator)
- Slc12a6 (solute carrier family 12, member 6)
- Slc23a2 (solute carrier family 23 member 2)
- Slc38a2 (solute carrier family 38, member 2)
- Slc66a3 (solute carrier family 66 member 3)
- Smr3a (submaxillary gland androgen regulated protein 3A)
- Srsf6 (serine and arginine rich splicing factor 6)
- Stag1 (STAG1 cohesin complex component)
- Stxbp1 (syntaxin binding protein 1)
- Tle3 (TLE family member 3, transcriptional corepressor)
- Tmem126a (transmembrane protein 126A)
- Tnpo1 (transportin 1)
- Tom1l1 (target of myb1 like 1 membrane trafficking protein)
- Uba7 (ubiquitin-like modifier activating enzyme 7)
- Ube2k (ubiquitin-conjugating enzyme E2K)
- Uspl1 (ubiquitin specific peptidase like 1)
- Xpo5 (exportin 5)
- Zbtb20 (zinc finger and BTB domain containing 20)
- Zfp36l1 (zinc finger protein 36, C3H type-like 1)

Predicted targets, score 90 to 100 (25):
Adcy3 Aloxe3 Ccnj Cnot8 Dscam Gls Hmgn3 Ing4 Map4k5 Me1 Mfap3l Nat8b Nog Pidd1 Ralyl Rnf38 Ro60 Serp1 Slurp2 Smarca2 Tex10 Tmbim7 Trappc2 Ube2d2b Zfr
